# AT3G11280 binding targets

Organism: Arabidopsis thaliana
Source: Plant Cistrome DAP-seq (O'Malley et al. 2016)
Assay: DAP-seq on PCR-amplified, unmethylated leaf genomic DNA
Peaks: 543
Target rule: peak summit from 1,000 bp upstream to 200 bp downstream of the gene start

Genes with a peak near their start (149):
ABP1, ABS2, ACS4, ACX1, ACX3, ACX4, ALB1, ALDH2B7, ANK, APE2, AT1G07985, AT1G11070, AT1G19397, AT1G26815, AT1G31760, AT1G51120, AT1G51130, AT1G53550, AT1G61280, AT1G63790, AT1G72060, AT1G72620, AT1G72640, AT1G72645, AT1G78470,
AT2G01010, AT2G01020, AT2G01021, AT2G01023, AT2G07687, AT2G08986, AT2G09838, AT2G11778, AT2G16586, AT2G22821, AT2G24240, AT2G24550, AT2G28040, AT2G32500, AT2G33160, AT2G38870, AT2G41790, AT2G47120, AT3G01570, AT3G01572, AT3G03240, AT3G06880, AT3G13672, AT3G13677, AT3G14910,
AT3G15585, AT3G21460, AT3G22210, AT3G23080, AT3G25290, AT3G41979, AT3G42380, AT3G48185, AT3G55240, AT3G59230, AT4G03038, AT4G09070, AT4G17250, AT4G17940, AT4G24550, AT4G26288, AT4G27810, AT4G29654, AT4G32765, AT4G33110, AT4G35725, AT4G35730, AT4G36000, AT4G40065, AT4G40070,
AT5G02021, AT5G03500, AT5G04070, AT5G06370, AT5G06380, AT5G06560, AT5G10340, AT5G13825, AT5G20030, AT5G20180, AT5G24260, AT5G27850, AT5G44380, AT5G50340, AT5G50345, AT5G51680, AT5G54540, AT5G55570, AT5G61300, AT5G63250, AT5G63260, AT5G63520, ATPC1, ATPMEPCRB, CHUP1,
CLE3, CML42, CRLK1, CSY1, CYCP4;3, ERF73, FBA7, HMG1, HVA22G, IMP4, KT1, LEA, LHCB4.1, LQY1, MGL, MIR156a, MIR848, MLP329, MLP43, MPK17, MPK19, MSH4, NAP12, NAP1;4, NF-YC10,
PHT1;9, PIF3, PIL6, PKT3, PnsL1, PRK, PSB27, PSB28, PSD2, QSOX1, RABA6a, RBCS1B, RPA2, SDC, SIS, SKIP1, SKIP2, SPP1, SULTR4;2, TAT7, TES, TIM10, TPS8, ZIP8

Family: MYBrelated
Product: Duplicated homeodomain-like superfamily protein
GEO sample: GSM1925511
